# collagen metabolic process

Organism: Danio rerio
Source: Gene Ontology annotations
Aspect: biological process
Evidence codes: IBA biological aspect of ancestor; IEA electronic annotation

The chemical reactions and pathways involving collagen, any of a group of fibrous proteins of very high tensile strength that form the main component of connective tissue in animals. Collagen is highly enriched in glycine (some regions are 33% glycine) and proline, occurring predominantly as 3-hydroxyproline (about 20%).

Genes annotated directly (3):
- p3h1 (prolyl 3-hydroxylase 1): involved in, IEA; IBA
- p3h2 (prolyl 3-hydroxylase 2): involved in, IEA; IBA
- p3h3 (prolyl 3-hydroxylase 3): involved in, IEA

Further genes annotated to more specific terms (16):
- mmp24 (matrix metallopeptidase 24)
- mmp20b (matrix metallopeptidase 20b (enamelysin))
- mmp17b (matrix metallopeptidase 17b)
- mmp20a (matrix metallopeptidase 20a (enamelysin))
- mmp13a.2 (matrix metallopeptidase 13a, tandem duplicate 2)
- mmp15b (matrix metallopeptidase 15b)
- mmp21 (matrix metallopeptidase 21)
- mmp17a (matrix metallopeptidase 17a)
- mmp25b (matrix metallopeptidase 25b)
- mmp23ba (matrix metallopeptidase 23ba)
- mmp11a (matrix metallopeptidase 11a)
- mmp13b (matrix metallopeptidase 13b)
- mmp11b (matrix metallopeptidase 11b)
- mmp16b (matrix metallopeptidase 16b (membrane-inserted))
- mmp25a (matrix metallopeptidase 25a)
- mmp13a.1 (matrix metallopeptidase 13a, tandem duplicate 1)

Identifier: GO:0032963
Synonyms: collagen metabolism
Parent terms: is a metabolic process
Child terms with annotated genes: collagen catabolic process (16)
